H3K4me1_Adipose Derived Mesenchymal Stem Cell Cultured Cells
Homo sapiens, Harmonizome dataset Roadmap Epigenomics Histone Modification Site Profiles

Set type: histone modification site profile
Association: gene-histone modification site profile associations by modification of histone near gene in cell or tissue
Measurement: histone DNA-binding by ChIP-seq

Genes (2169):
AAAS, AADAT, AAR2, AARSD1, ABAT, ABCA17P, ABCA2, ABCA5, ABCA8, ABCC2, ABCD1, ABCG1, ABHD14A, ABHD14A-ACY1, ABHD14B, ABHD8, ABI3, ABRAXAS1, ABT1, ABTB1, ABTB2, ACAA1, ACAD10, ACAD8, ACAT2,
ACCSL, ACHE, ACKR3, ACMSD, ACO2, ACOT11, ACOT2, ACOX1, ACOX2, ACP3, ACSM3, ACSS2, ACTN2, ACTR3C, ACTR5, ACTR6, ACVR1C, ACYP1, ACYP2, ADAM15, ADAM32, ADAM8, ADAMTS16, ADAMTS19, ADAP2,
ADAT1, ADAT2, ADCY4, ADGRD1, ADGRD2, ADGRE3, ADGRE5, ADGRF2P, ADGRV1, ADH1C, ADH4, ADHFE1, ADORA1, ADPGK, ADPRH, ADRA1B, ADRA2A, ADSS1, ADTRP, AFG3L1P, AFMID, AGER, AGK, AGPAT5, AGT,
AGTPBP1, AHCYL2, AIF1L, AK7, AK8, AKAP10, AKAP12, AKAP19, AKAP5, AKAP7, AKIP1, AKR1C3, AKR1C4, AKR1C8, AKR7A3, ALAD, ALB, ALDH1A1, ALDH1L1, ALDH2, ALDH3A2, ALDH6A1, ALDOA, ALDOC, ALG11,
ALG12, ALG14, ALG3, ALG5, ALG8, ALKBH1, ALKBH3, ALKBH4, ALKBH6, ALMS1, ALOX12, ALOX5AP, ALOXE3, ALPK2, ALX4, AMDHD1, AMER2, AMIGO1, ANAPC2, ANG, ANGPT1, ANGPTL2, ANGPTL5, ANKDD1A, ANKEF1,
ANKLE1, ANKRA2, ANKRD1, ANKRD2, ANKRD24, ANKRD26, ANKRD31, ANKRD37, ANKRD44, ANKRD49, ANKRD53, ANKRD63, ANKRD9, ANKS1A, ANO3, ANO4, ANO5, ANO8, ANP32A-IT1, ANTKMT, ANTXR1, ANXA13, ANXA9, AP1G2, AP2A2,
AP2M1, AP3B2, AP4M1, APBA3, APC, APCDD1L, APEX2, APOB, APOBEC3B, APOBEC3H, APOC3, APOE, APOL2, APOL6, APOM, APOO, APRT, AQP11, AQP9, ARB2A, ARFGEF1, ARFGEF3, ARFRP1, ARG2, ARHGAP24,
ARHGAP26, ARHGAP33, ARHGEF6, ARL1, ARL15, ARL4D, ARL6, ARL6IP1, ARMC2, ARMC6, ARMH4, ARPIN, ARPIN-AP3S2, ARRDC1, ARSB, ARSK, ASB16, ASB16-AS1, ASB8, ASB9, ASCC1, ASCL1, ASIC1, ASIC4, ASNSD1,
ASPHD1, ASPHD2, ATG101, ATG4C, ATG9A, ATOH1, ATOSA, ATP10D, ATP1B2, ATP2B1, ATP2C1, ATP5F1D, ATP5MC2, ATP5PO, ATP6AP1, ATP6V0A1, ATP6V0CP3, ATP6V0D2, ATP6V1D, ATP8B1, ATP8B2, ATP8B3, ATPAF1, ATXN7L2, AUNIP,
AUP1, AURKB, AWAT1, B3GALT5-AS1, B4GALNT2, B4GALNT3, B4GALT2, BAIAP2L2, BATF3, BAZ1A, BBS5, BCAM, BCAP31, BCAS2, BCAT2, BCCIP, BCKDHA, BCL11A, BCL2L12, BCL7B, BCO1, BCO2, BCS1L, BDNF, BDNF-AS,
BEND7, BEX3, BFAR, BHMT2, BICD1, BICDL3P, BICRAL, BIRC3, BIRC7, BLM, BLNK, BLOC1S1, BLOC1S1-RDH5, BLOC1S3, BLTP2, BMAL2, BMP3, BMP8A, BMPER, BNIP3, BOLA3, BOLA3-DT, BORA, BORCS7, BORCS7-ASMT,
BPHL, BPI, BPIFC, BRAP, BRCA1, BRD1, BRD10, BRD8, BRF1, BRF2, BRINP2, BRME1, BRPF3, BSG, BSN, BSN-DT, BST1, BTBD1, BTBD6, BTBD9, BTG4, BTN3A2, C10orf105, C10orf71, C10orf88,
C11orf16, C11orf52, C11orf65, C11orf71, C11orf86, C12orf75, C15orf40, C15orf62, C16orf86, C16orf95, C16orf96, C17orf107, C17orf75, C18ORF21, C18orf32, C19orf25, C19orf38, C19orf48P, C19orf53, C19orf73, C1orf115, C1orf198, C1orf220, C1orf53, C1orf54,
C1orf74, C1orf94, C1QTNF1, C1QTNF2, C1QTNF3, C1QTNF5, C1QTNF6, C1R, C22orf39, C22orf46P, C2orf42, C3AR1, C3orf80, C4orf33, C5AR1, C5orf22, C5orf34, C5orf46, C5orf52, C6orf89, C7orf25, C7orf57, C9orf163, CA11, CA5B,
CA7, CA9, CABLES1, CABYR, CACFD1, CACNA2D3, CACNB2, CADM2, CALB2, CALCB, CALCOCO1, CALCR, CALCRL, CAMK2N2, CAMK4, CAP2, CAPS2, CARD16, CARD19, CARD6, CARD8, CARD8-AS1, CASP12, CASP7, CASQ1,
CASS4, CASTOR1, CATSPERE, CATSPERT, CAVIN4, CBFA2T2, CBR1, CBY1, CBY3, CC2D1A, CC2D2B, CCBE1, CCDC106, CCDC124, CCDC13, CCDC134, CCDC138, CCDC152, CCDC157, CCDC169, CCDC169-SOHLH2, CCDC17, CCDC171, CCDC178, CCDC180,
CCDC183, CCDC3, CCDC34, CCDC39, CCDC43, CCDC51, CCDC61, CCDC62, CCDC81, CCDC82, CCDC9, CCDC93, CCKAR, CCKBR, CCL14, CCL21, CCL5, CCL7, CCM2, CCN3, CCNA1, CCNB2, CCND3, CCNDBP1, CCNQ,
CCR3, CCR5, CCSAP, CCT6A2P, CD14, CD1D, CD274, CD300E, CD320, CD34, CD68, CD8A, CDA, CDAN1, CDC20B, CDCA7, CDCP2, CDH6, CDK15, CDK16, CDK2, CDK5RAP1, CDKL2, CDKL4, CDNF,
CDPF1, CDT1, CEBPZ, CECR2, CELA1, CELF6, CELSR3, CENPA, CENPBD1P, CENPH, CENPO, CENPQ, CENPS, CENPS-CORT, CEP131, CEP135, CEP15, CEP20, CEP55, CEP70, CEP89, CERK, CERKL, CERS4, CFAP119,
CFAP126, CFAP144, CFAP161, CFAP210, CFAP263, CFAP276, CFAP299, CFAP44, CFAP52, CFAP53, CFAP61, CFAP65, CFAP70, CFAP73, CFAP91, CFAP92, CFD, CFH, CFI, CFLAR-AS1, CFTR, CGN, CHAC1, CHAC2, CHCT1,
CHEK1, CHERP, CHGB, CHL1, CHMP3, CHN1, CHRM5, CHRNA1, CHRNA5, CHRNA6, CHRNA9, CHST14, CHST4, CHUK, CIAO3, CIDEA, CIDEB, CILP2, CIMAP1C, CIMAP3, CIMIP2C, CIMIP6, CISD3, CITED1, CKAP2L,
CKLF, CKLF-CMTM1, CKMT2, CLCN4, CLCN5, CLDN7, CLEC10A, CLEC16A, CLEC3B, CLHC1, CLIC2, CLK1, CLK2, CLMB, CLN6, CLPTM1L, CLSPN, CLSTN3, CLTA, CLU, CLYBL, CMAHP, CMKLR1, CMKLR2, CMPK2,
CMSS1, CMTM2, CMTM7, CMTM8, CNPY1, CNPY2, CNPY4, CNTF, CNTN5, CNTNAP2, CNTNAP4, COA4, COA5, COA7, COG1, COG8, COL19A1, COL25A1, COL8A2, COLEC10, COMMD1, COMMD5, COMTD1, COPS3, COPS5,
COPS6, COPS9, CORIN, CORO1B, COX11, COX4I1, COX5B, COX7A1, CPA1, CPA4, CPD, CPEB4, CPM, CPNE8, CPT1C, CPVL, CPZ, CR1L, CR2, CRADD, CREB5, CRELD1, CRELD2, CRIP3, CRIPT,
CRISPLD1, CRKL, CRLS1, CROCCP3, CRY2, CRYBB2P1, CRYGS, CRYM, CSF2, CSMD3, CSNK1E, CSRNP3, CSRP2, CST2, CSTF3, CTDSP1, CTH, CTNNAL1, CTNNBIP1, CTSS, CTTNBP2, CTU1, CTU2, CWC25, CWF19L1,
CXADR, CXCL11, CXCL5, CXCR4, CXCR5, CXCR6, CXorf58, CXXC1P1, CXXC4, CYB5D1, CYB5R1, CYBA, CYGB, CYLD, CYP24A1, CYP26A1, CYP27A1, CYP2J2, CYP2S1, CYP2U1, CYP4F12, CZIB, DAAM2, DAND5, DAPK2,
DARS1, DAW1, DBT, DBX2, DCAF11, DCAF15, DCAF16, DCAF4, DCHS2, DCPS, DCTD, DCTN5, DCTN6, DCTPP1, DCXR, DDC, DDHD1, DDIAS, DDIT4, DDO, DDX11, DDX19B, DDX23, DDX28, DDX51,
DDX54, DDX60, DECR1, DEF6, DEF8, DEFB135, DELE1, DENND2C, DENND4B, DEPDC1, DEPDC1B, DEPDC5, DERA, DERL3, DFFA, DGKE, DGKG, DGLUCY, DHDH, DHFR, DHRS11, DHRS12, DHRS4, DHTKD1, DHX30,
DIAPH3, DIRAS2, DIRC3, DISC2, DKFZP586I1420, DKK2, DKK4, DLEU2L, DLG5, DLL3, DLL4, DLX1, DLX3, DLX4, DMAC2L, DMAP1, DMGDH, DMKN, DMRTA1, DNA2, DNAAF11, DNAAF19, DNAAF3, DNAAF4-CCPG1, DNAAF5,
DNAAF8, DNAH1, DNAH11, DNAH6, DNAI2, DNAI7, DNAJC10, DNAJC11, DNAJC12, DNAJC17, DNAJC2, DNAJC22, DNAJC4, DNAJC5B, DNAL4, DNER, DNTTIP1, DOC2A, DOCK2, DOCK9, DOK4, DOK6, DONSON, DOP1A, DPCD,
DPP3, DPP9, DPY19L1, DPYSL2, DPYSL5, DRC1, DRC2, DRC4, DROSHA, DRP2, DSCC1, DTNBP1, DTX3, DTX3L, DUS1L, DUS2, DUSP28, DUSP29, DXO, DYNLRB2, DYRK1B, DYRK3, DYSF, DZANK1, DZIP1L,
E2F2, E2F5, EBI3, EBPL, ECE2, ECI1, ECM2, EDN2, EDNRA, EEF1AKMT3, EEF2, EFCAB10, EFCAB12, EFCAB13, EFCAB6, EFCAB7, EFNA1, EFNA4, EFNB2, EFNB3, EGF, EGFEM1P, EGFLAM, EGLN3, EGOT,
EGR1, EGR2, EIF2B4, EIF2B5, EIF2S1, EIF3K, EIF4E, EIF4ENIF1, ELAPOR2, ELAVL2, ELF1, ELK4, ELL3, ELMO1, ELMOD3, ELOVL3, ELOVL7, ELP4, EMC8, EMCN, EMD, EMG1, EML3, EMSY, ENGASE,
ENHO, ENKD1, ENO2, ENO3, ENO4, ENPEP, ENPP1, ENPP4, ENPP5, ENSA, EPB41L3, EPC2, EPDR1, EPGN, EPHA3, EPHA5, EPHA6, EPHA7, EPHB6, EPHX4, EPM2A, ERAL1, ERAP2, ERBB2, ERBB3,
ERCC8, EREG, ERG28, ERGIC3, ERICH3, ERLIN1, ERMARD, ERMN, ERO1B, ERVFRD-1, ESRP1, ESYT3, ETFDH, ETNPPL, ETS2, ETV7, EVA1B, EVC2, EXD2, EXOC6, EXOC6B, EXOSC2, EXOSC5, EXOSC9, EXPH5,
EYA1, F10, F11R, F13A1, F2RL2, FABP4, FAF1, FAHD1, FAHD2A, FAIM2, FAM110A, FAM111A, FAM111B, FAM114A1, FAM117A, FAM135A, FAM13A, FAM13B, FAM151B, FAM161A, FAM168B, FAM170B, FAM177B, FAM184B, FAM186A,
FAM193A, FAM215A, FAM219A, FAM225A, FAM229B, FAM234B, FAM3A, FAM43B, FAM47E-STBD1, FAM53A, FAM53C, FAM76A, FAM81A, FAM86C2P, FANCF, FANCI, FBLIM1, FBLN7, FBXL15, FBXL18, FBXL22, FBXL6, FBXL9P, FBXO16, FBXO27,
FBXO47, FBXW9, FCGRT, FCRLA, FCRLB, FDX2, FECH, FEN1, FER1L6, FER1L6-AS1, FERD3L, FERMT1, FERMT3, FERRY3, FETUB, FEZ2, FEZF2, FFAR3, FGD4, FGF1, FGF10, FGF11, FGFBP1, FGFBP2, FHAD1,
FHIP1A, FHIP1B, FHL2, FIRRM, FKBP14, FKBP1A, FKBP1A-SDCBP2, FKBP3, FLJ30679, FLJ36777, FLJ45513, FMC1, FMO2, FMO4, FN3KRP, FNDC5, FNTB, FOSB, FOXD1, FOXRED1, FREM3, FREY1, FRG1BP, FRK, FRMD7,
FRMD8, FRS3, FRZB, FSBP, FSCN3, FTCDNL1, FUT8, FXYD1, FXYD6-FXYD2, FYB1, FZD5, G0S2, GAB2, GABRB2, GADD45G, GADL1, GAL, GAL3ST4, GALC, GALE, GALM, GALNS, GALNT11, GALNT18, GALNT3,
GALNT6, GALR1, GALT, GAN, GAREM1, GARIN2, GAS2, GAS5, GATB, GATC, GBP1, GBP1P1, GBP3, GBP4, GBP6, GCA, GCFC2, GCKR, GCM2, GCNT3, GCSH, GDAP1, GDAP2, GDE1, GDF5,
GDPD5, GEMIN8, GGACT, GGT1, GGT7, GHDC, GHR, GHSR, GIN1, GINM1, GINS3, GIPR, GJA3, GJA9, GJA9-MYCBP, GJC3, GLDC, GLI4, GLIS3-AS1, GLMN, GLS2, GLTPD2, GLYATL1, GMDS, GMPPA,
GMPR, GNAZ, GNB1L, GNE, GNG3, GNGT2, GNL2, GNMT, GOLGA1, GOLGA8A, GOLPH3L, GOLT1A, GOPC, GORASP2, GPALPP1, GPAM, GPATCH4, GPC1, GPC3, GPC5, GPD2, GPHA2, GPN1, GPNMB, GPR137C,
GPR157, GPR162, GPR20, GPR3, GPR83, GPR85, GPRC5B, GPRC5C, GPS1, GPX1, GREM1, GRHL3, GRIA1, GRIA4, GRID2, GRIP1, GRK6, GRM3, GRM8, GRWD1, GSDMC, GSPT1, GSS, GSTA3, GSTM4,
GSTO1, GSTT1, GTF2IRD1, GTF3C5, GTF3C6, GUSBP5, H1-0, H2AC16, H2AC17, H2AC8, H2BC17, H2BC3, H2BC5, H2BC8, H2BC9, H3C11, H3C7, H4C3, HACD2, HACD4, HACL2, HADH, HAGH, HAP1, HAPLN1,
HARS1, HARS2, HAUS3, HAUS4, HAUS6, HAVCR1, HBBP1, HBD, HCST, HDAC11, HDAC3, HDAC8, HDDC3, HDHD3, HEBP2, HECTD3, HECW1, HELLS, HELQ, HEMK2, HEPACAM, HEPH, HERPUD1, HES1, HES7,
HEY2, HGD, HHAT, HIF1A-AS2, HINT3, HIP1R, HIVEP3, HJURP, HK2, HLA-L, HMBS, HMGA1, HMGB2, HMGCL, HMSD, HNMT, HNRNPUL1, HOATZ, HOPX, HOXA10, HOXA10-HOXA9, HOXA6, HOXB13, HOXC8, HPDL,
HPGD, HPS1, HPSE, HRAS, HROB, HS3ST2, HSD11B1L, HSD11B2, HSD17B14, HSD17B2, HSD3B7, HSD52, HSF4, HSP90B3P, HSPA14, HSPA7, HSPB1, HSPBP1, HTATIP2, HTR1B, HTR1D, HTR7, HTRA4, HYAL2, HYCC2,
HYI, HYKK, IBTK, IDH3B, IDO1, IFI27L2, IFI30, IFI44L, IFITM10, IFRD2, IFT20, IFT81, IGF2BP2-AS1, IGHMBP2, IGSF9, IGSF9B, IHO1, IKBKG, IKZF3, IL10, IL10RA, IL12A, IL12B, IL15, IL1R1,
IL20, IL21R, IL22RA1, IL31RA, IL32, IL34, IL36RN, IL6R, IL7, IL7R, IMMP1L, IMMT, INAVA, ING4, ING5, INHBB, INKA1, INO80, INPP5A, INPP5J, INSIG2, INSM2, INSYN2A, INTS15, INTS2,
INTS4, INTS9, IP6K1, IQCB1, IQCC, IQCK, IRAG1, IRF9, ISG20, ISG20L2, ISL1, ISLR2, ISYNA1, ITGA4, ITGAE, ITGB2, ITGB3BP, ITGB8, ITPR1, IWS1, JAM2, JHY, JKAMP, JMJD1C, JMJD4,
JMJD7, JMJD7-PLA2G4B, JPH1, JPH2, JPT1, JRKL, JTB, KAT2A, KAT5, KBTBD4, KCNE1, KCNH1, KCNIP1, KCNIP4-IT1, KCNJ16, KCNJ5-AS1, KCNJ6, KCNK13, KCNMB2, KCNMB4, KCNN2, KCNN4, KCNQ5, KCNT2, KCNV1,
KCP, KCTD11, KCTD13, KCTD18, KCTD19, KCTD21, KCTD7, KDELR2, KDELR3, KDM3B, KDM8, KDR, KHDC1, KHK, KIAA0040, KIAA0319, KIAA1217, KIAA1328, KIAA1549, KIAA1614, KIAA1958, KIF11, KIF13B, KIF14, KIF16B,
KIF18B, KIF20A, KIF20B, KIF21A, KIF24, KIF26B, KLB, KLF5, KLHDC1, KLHDC8A, KLHDC9, KLHL30, KLHL33, KLHL41, KMO, KNL1, KNOP1, KPNA2, KPTN, KRABD2, KRABD3, KREMEN1, KRT16, KRT222, KRTAP1-1,
KRTAP2-1, KRTAP27-1, KRTAP3-2, KRTAP4-2, KRTAP4-7, KRTAP4-9, KY, L2HGDH, L3HYPDH, LAMA5, LAMB2, LAMTOR1, LAPTM5, LARS2, LBR, LCA5L, LCAT, LCE2A, LCE2C, LCMT2, LDLRAD2, LEKR1, LGALS12, LGALS17A, LGALS8-AS1,
LGI2, LGI3, LGR5, LHFPL1, LHX4, LHX6, LIG1, LIG3, LIMK2, LIN52, LIN7B, LIN7C, LIN9, LINC00102, LINC00111, LINC00114, LINC00161, LINC00173, LINC00174, LINC00261, LINC00310, LINC00313, LINC00324, LINC00460, LINC00471,
LINC00473, LINC00482, LINC00486, LINC00526, LINC00574, LINC00612, LINC00615, LINC00652, LINC00685, LINC01550, LINC01587, LINC01816, LINC02872, LINC02880, LINC02908, LINC03042, LIPG, LLPH, LMBRD1, LMNB2, LMNTD1, LMO1, LMO2, LMO7, LNX1,
LOC100128531, LOC100128682, LOC100128714, LOC100128993, LOC100129345, LOC100130238, LOC100130451, LOC100130872, LOC100130899, LOC100131347, LOC100132891, LOC100287015, LOC100288181, LOC100288974, LOC100289511, LOC100289650, LOC100505715, LOC100505835, LOC100506023, LOC100506071, LOC100506178, LOC100506314, LOC100506469, LOC100506472, LOC100506801,
LOC100506895, LOC100507346, LOC100507462, LOC100507577, LOC100652770, LOC145474, LOC149950, LOC151475, LOC221122, LOC257396, LOC284080, LOC284798, LOC284837, LOC285626, LOC285692, LOC285740, LOC286189, LOC339529, LOC389033, LOC400548, LOC400620, LOC401463, LOC440461, LOC643923, LOC644145,
LOC644961, LOC645434, LOC646268, LOC646471, LOC648987, LOC728743, LOC728819, LOC729506, LOC729739, LOC729950, LOC730668, LOC90834, LONRF3, LPAR5, LPCAT4, LPIN3, LPL, LRFN3, LRGUK, LRMDA, LRP12, LRP2, LRP4, LRRC14B, LRRC23,
LRRC25, LRRC34, LRRC46, LRRC49, LRRC75B, LRRC8B, LRRCC1, LRRK1, LRRK2, LRRTM3, LRTOMT, LRWD1, LSM12, LTK, LUZP2, LUZP6, LXN, LYAR, LYL1, LYPLA2, LYSMD1, LYVE1, LZIC, LZTR1, LZTS2,
MACROH2A1, MAD2L1, MADD, MAJIN, MAL, MAL2, MAN2B1, MAN2B2, MAN2C1, MAP10, MAP1LC3B2, MAP1S, MAP2K5, MAP2K7, MAP3K10, MAP3K13, MAP3K6, MAP4K2, MAPDA, MAPK10, MAPK11, MAPK4, MAPK9, MAPKAP1, MAPT,
MARCKSL1, MARK4, MAST2, MAT2B, MATK, MATN2, MATN3, MBL2, MBNL2, MBTPS1, MCCC1, MCM10, MCM7, MCMDC2, MCOLN2, MCPH1, MCRIP1, MDFI, MDGA2, MDN1, MDP1, ME1, ME3, MECOM, MED12,
MED18, MED19, MED23, MED24, MED8, MEDAG, MEFV, MEGF10, MEGF11, MELTF, MEOX1, MEOX2, MESTIT1, METAP1, METAP1D, METTL1, METTL14, METTL17, METTL18, METTL21A, METTL22, METTL5, MFAP3L, MFAP4, MFF,
MFN1, MFRP, MFSD2B, MGARP, MGC27382, MGC2889, MGMT, MGST1, MIA2, MICAL1, MICAL2, MICALL2, MICOS13, MIGA1, MINDY1, MIOS, MIR100, MIR103A1, MIR103A2, MIR103B2, MIR10A, MIR1180, MIR1207, MIR124-1, MIR1243,
MIR1248, MIR125A, MIR128-1, MIR1284, MIR129-2, MIR133A1, MIR135B, MIR137, MIR138-1, MIR145, MIR148A, MIR152, MIR155HG, MIR17, MIR18A, MIR190A, MIR1912, MIR198, MIR19A, MIR19B1, MIR20A, MIR2110, MIR2276, MIR23A, MIR2681,
MIR2682, MIR26A1, MIR26B, MIR27A, MIR301A, MIR3064, MIR3120, MIR3130-1, MIR3130-2, MIR3131, MIR3136, MIR3148, MIR3155A, MIR3160-2, MIR3185, MIR3191, MIR3199-1, MIR320A, MIR320C1, MIR323B, MIR34B, MIR34C, MIR3619, MIR3622B, MIR3650,
MIR3651, MIR3658, MIR365A, MIR365B, MIR3664, MIR3677, MIR3680-1, MIR3684, MIR3926-1, MIR3926-2, MIR3935, MIR4251, MIR4269, MIR4276, MIR4279, MIR4281, MIR4295, MIR4303, MIR4311, MIR4320, MIR4434, MIR4462, MIR4483, MIR4491, MIR4500HG,
MIR4526, MIR4634, MIR4645, MIR4646, MIR4652, MIR4658, MIR4660, MIR4665, MIR4676, MIR4677, MIR4678, MIR4679-2, MIR4680, MIR4681, MIR4691, MIR4708, MIR4710, MIR4725, MIR4727, MIR4729, MIR4731, MIR4733, MIR4734, MIR4741, MIR4761,
MIR4797, MIR4798, MIR4799, MIR484, MIR497HG, MIR548AD, MIR551A, MIR573, MIR575, MIR580, MIR585, MIR589, MIR591, MIR605, MIR611, MIR623, MIR648, MIR659, MIR9-2, MIR92A1, MIR92B, MIR942, MIR99A, MIR99B, MIRLET7A3,
MIRLET7E, MIS18A, MITD1, MIX23, MKS1, MLC1, MLX, MMP1, MMP12, MMP3, MMP7, MMP9, MMRN2, MMUT, MOAP1, MOB4, MOCS2, MOGAT1, MOS, MOSPD2, MOXD1, MPDU1, MPI, MPND, MPP1,
MPP3, MPP4, MPPE1, MPV17, MPV17L2, MPZL2, MPZL3, MR1, MRE11, MREG, MRGPRE, MRPL1, MRPL12, MRPL16, MRPL21, MRPL22, MRPL27, MRPL28, MRPL3, MRPL30, MRPL32, MRPL34, MRPL47, MRPL50, MRPL53,
MRPL57, MRPL58, MRPL9, MRPS15, MRPS18C, MRPS21, MRPS23, MRPS27, MRPS7, MRS2, MSH2, MSH3, MSRA, MSRB1, MST1P2, MT1A, MT1DP, MT1F, MT1X, MTA3, MTERF4, MTFR2, MTHFD2, MTHFSD, MTIF2,
MTPN, MTRF1, MTRFR, MTTP, MTUS1, MTX1, MTX3, MUSTN1, MVB12A, MVD, MX2, MXD1, MYADM, MYCBP, MYCBP2, MYCBPAP, MYD88, MYDGF, MYG1, MYH7B, MYL5, MYL9, MYO1F, MYO3B, MYOCD,
MYOM2, MYRF, MYRIP, MZT1, NAALAD2, NADK, NAE1, NAGLU, NALF1, NANP, NAP1L3, NAPG, NARF, NARS2, NAV2, NAV3, NAXD, NAXE, NBL1, NBN, NBPF15, NBR2, NCAPD2, NCAPG2, NCDN,
NCEH1, NCF2, NCK1, NDE1, NDST4, NDUFA12, NDUFA13, NDUFA6, NDUFAF2, NDUFAF7, NDUFB2, NDUFB3, NDUFB5, NDUFB8, NDUFB9, NDUFS4, NDUFS5, NDUFS8, NDUFV1, NECAB1, NEFH, NEFL, NEFM, NEK10, NEK11,
NEK2, NEK4, NEK5, NELFA, NELFB, NENF, NEO1, NET1, NEU1, NEURL2, NEUROD1, NEUROG2, NF1, NFKBIB, NFKBIL1, NFU1, NGDN, NGLY1, NHLRC4, NHSL1-AS1, NICN1, NID1, NIF3L1, NIP7, NIPAL2,
NIPSNAP2, NIT2, NKAPL, NKIRAS1, NKX1-2, NKX2-6, NKX3-1, NLGN3, NLRP14, NLRX1, NME5, NMI, NMNAT1, NMRAL2P, NMT2, NMU, NNT, NOC2L, NOC4L, NOD2, NOL3, NOL4, NOL6, NOL7, NOL9,
NOP14-AS1, NPHP1, NPM2, NPNT, NPY1R, NPY2R, NQO1, NR1H2, NR1I3, NR2E1, NR3C1, NRDE2, NRF1, NRG4, NRGN, NRIP2, NRN1L, NRROS, NRSN2, NRXN3, NSFL1C, NSL1, NSMCE2, NT5C, NT5DC2,
NT5DC3, NTRK3, NUCB2, NUDCD2, NUDT1, NUDT17, NUDT19, NUDT2, NUFIP1, NUP155, NUP160, NUP210L, NUP37, NUP93, NUSAP1, NXF1, NXPE2, NXPE4, NXPH3, OAS1, OCIAD2, OGFOD3, OGN, OIP5, OLFML2B,
OMA1, OPA1, OPA3, OR2A5, OR2F2, OR51T1, OR56A1, ORAI2, ORC1, ORC2, OSBP2, OSBPL10, OSBPL1A, OSBPL7, OSCP1, OSGEPL1, OSR1, OTUD6B, OTX1, OXCT1, OXGR1, P2RX5, P2RX5-TAX1BP3, P2RX6, P2RX6P,
P2RX7, P2RY13, P2RY14, P2RY6, P3H4, PAAF1, PABIR1, PACS1, PAFAH1B3, PAFAH2, PAIP1, PALB2, PALM2AKAP2, PALM3, PALMD, PAM16, PAN2, PANK1, PARD6A, PARP16, PARP2, PARPBP, PARS2, PART1, PAX1,
PBX4, PBXIP1, PCDH1, PCDH10, PCDH12, PCDH17, PCDH7, PCDHAC1, PCDHGB8P, PCDHGC5, PCLO, PCNAP1, PCSK1, PDCD2, PDCD5, PDCL3, PDE4D, PDHA1, PDIA3P1, PDLIM3, PDLIM7, PDP2, PDZD9, PDZK1, PEBP4,
PECAM1, PECR, PENK, PEPD, PET100, PEX1, PEX11A, PEX11B, PEX11G, PEX16, PEX2, PEX26, PEX7, PFAS, PFDN5, PFKFB4, PFN4, PGAM1, PGAM2, PGAM5, PGAP3, PGBD1, PGCKA1, PGM2, PGM2L1,
PGM3, PGRMC2, PHACTR4, PHB1, PHC1, PHETA1, PHF20, PHF7, PHOSPHO2, PHOSPHO2-KLHL23, PHYHIPL, PHYKPL, PI4KA, PICK1, PIGB, PIGF, PIGH, PIGK, PIGM, PIGN, PIGS, PIGV, PIGW, PIK3AP1, PILRA,
PIMREG, PKD1L1-AS1, POLR1G, PPDPFL, PRECSIT, PRKN, RAB5IF, RAMAC, RELCH, RIPOR3, RNF32-DT, RTL10, RUSF1, SACK1A, SACK1B, SELENOH, SGF29, SHISAL2B, SLC61A1, SLC67A2, SLC75A1, SLEAR, SLF2, SLIRP-OT1, SMIM26,
SPACA9, SPOUT1, TAFA2, TIMM29, TMEM266, TMEM267, TMEM272, TMEM273, TRMT9B, VEGFD, VXN, WASHC2C, WASHC3, WASHC5, WDCP, WDR97, YJU2, ZNF473CR, ZNF875
